Structure: adult DM4 lineage clone
Species: Drosophila melanogaster
Database: Alliance of Genome Resources curated wild-type expression
Description: A clone of neurons in the adult brain, all of which develop from neuroblast DM4.
Identifier: FBbt:00050253
Synonyms: adult CM4 lineage clone; adult DM4 lineage clone; clonal unit DM4
Parent terms: is a neuroblast lineage clone; is a anterior ectoderm derivative; part of adult
Child terms with annotated genes: adult DM4 lineage neuron (4)

Genes expressed here (3):
- dsx (doublesex): (adult stage, in situ reporter) PMID:27618265
- fru (fruitless): (adult stage, in situ reporter) PMID:27618265
- ple (pale): (adult stage, in situ reporter) PMID:27618265

Further genes annotated to more specific terms (2):
- elav (embryonic lethal abnormal vision)
- Optix (optix)
